Organism: Saccharomyces cerevisiae S288C
Source: Saccharomyces Genome Database phenotype annotations

Genes whose perturbation gives this phenotype (1):
- CDC28 (cyclin-dependent serine/threonine-protein kinase CDC28): unspecified, classical genetics, alpha-factor block release | heat shock (39°C), early accumulation of metaphase spindles at mitotic entry PMID:26040289

Phenotype: cell cycle progression in metaphase: premature
Progression of cells through metaphase during M phase of the mitotic cell cycle.
